Compound: NIFENAZONE
Species: Homo sapiens
Database: Probes & Drugs

Targets (4):
- POLB (DNA polymerase beta): biochemical pActivity 4.95
- MEN1 (menin 1): biochemical pActivity 4.65
- KMT2A (lysine methyltransferase 2A): biochemical pActivity 4.65
- LMNA (lamin A/C): biochemical pActivity 8.3
